decreased catalase activity
Schizosaccharomyces pombe, PomBase single-locus phenotype annotations

A molecular function phenotype in which the observed rate of catalase activity is decreased.

Identifier: FYPO:0003387
Synonyms: reduced catalase activity
Parent terms: is a decreased catalytic activity; is a abnormal catalase activity
Child terms with annotated genes: decreased catalase activity during cellular response to nitrosative stress (1)

Genes whose perturbation gives this phenotype (1):
- coq8 (protein kinase COQ8): coq8delta (deletion, Enzyme assay data) PMID:21818608

Further genes annotated to more specific terms (1):
- pap1 (DNA-binding transcription factor, oxidative stress-responsive Pap1/Caf3)
